Organism: Caenorhabditis elegans
Source: Gene Ontology annotations
Aspect: biological process
Evidence codes: IDA direct assay

Genes annotated directly (2):
- nstp-4 (UDP-N-acetylglucosamine/UDP-N-acetylgalactosaminetransporter nstp-4): involved in, IDA PMID:17060606
- sqv-7 (UDP-sugar transporter sqv-7): involved in, IDA PMID:11259660

GO term: UDP-N-acetylgalactosamine transmembrane transport
The directed movement of UDP-N-acetylgalactosamine into, out of or within a cell, or between cells, by means of some agent such as a transporter or pore. UDP-N-acetylgalactosamine is a substance composed of N-acetylgalactosamine, a common structural unit of oligosaccharides, in glycosidic linkage with uridine diphosphate.
Identifier: GO:0015789
Parent terms: is a pyrimidine nucleotide-sugar transmembrane transport
